# negative regulation of DNA replication

Organism: Bos taurus
Source: Gene Ontology annotations
Aspect: biological process
Evidence codes: IEA electronic annotation

Any process that stops, prevents, or reduces the frequency, rate or extent of DNA replication.

Genes annotated directly: involved in, IEA (6):
- ATR (ATR serine/threonine kinase)
- ENPP7 (ectonucleotide pyrophosphatase/phosphodiesterase 7)
- GTPBP4 (GTP binding protein 4)
- RAD17 (RAD17 checkpoint clamp loader component)
- TSPYL2 (TSPY like 2)
- WAPL (WAPL cohesin release factor)

Further genes annotated to more specific terms (6):
- CDT1 (chromatin licensing and DNA replication factor 1)
- DYNLL1 (dynein light chain LC8-type 1)
- FBXO5 (F-box protein 5)
- LIG3 (DNA ligase 3)
- TIMELESS (timeless circadian regulator)
- TIPIN (TIMELESS interacting protein)

Identifier: GO:0008156
Synonyms: down regulation of DNA replication; down-regulation of DNA replication; downregulation of DNA replication
Parent terms: is a regulation of DNA replication; is a negative regulation of DNA metabolic process
Regulates: negatively regulates DNA replication
Child terms with annotated genes: negative regulation of DNA-templated DNA replication (6)
